phosphoprotein phosphatase activity
Canis lupus familiaris, Gene Ontology annotations

Catalysis of the reaction: a phosphoprotein + H2O = a protein + phosphate. Together with protein kinases, these enzymes control the state of phosphorylation of cellular proteins and thereby provide an important mechanism for regulating cellular activity.

Identifier: GO:0004721
Synonyms: phosphoprotein phosphohydrolase activity; protein phosphatase activity
Parent terms: is a phosphatase activity; is a catalytic activity, acting on a protein
Child terms with annotated genes: protein serine/threonine phosphatase activity (82); protein tyrosine phosphatase activity (98); protein tyrosine/serine/threonine phosphatase activity (73); protein tyrosine/threonine phosphatase activity (5); transmembrane receptor protein phosphatase activity (1); MAP kinase phosphatase activity (17); [3-methyl-2-oxobutanoate dehydrogenase (lipoamide)]-phosphatase activity (1); myosin-light-chain-phosphatase activity (1); protein histidine phosphatase activity (1); histone phosphatase activity (2)
Aspect: molecular function
Evidence codes: IBA biological aspect of ancestor; IEA electronic annotation

Genes annotated directly (2):
- CTDSPL2 (CTD small phosphatase like 2): enables, IBA
- PPP2CA (protein phosphatase 2 catalytic subunit alpha): contributes to, IEA

Genes annotated directly: enables, IBA; IEA (7):
- DUSP1 (dual specificity phosphatase 1)
- DUSP2 (dual specificity phosphatase 2)
- DUSP4 (dual specificity phosphatase 4)
- DUSP5 (dual specificity phosphatase 5)
- SSH1 (slingshot protein phosphatase 1)
- SSH2 (slingshot protein phosphatase 2)
- SSH3 (slingshot protein phosphatase 3)

Genes annotated directly: enables, IEA (45):
- A0A8I3NJH8
- A0A8I3PB68
- A0A8I3PWM5
- A0A8I3PXN5
- CDC25A (cell division cycle 25A)
- CDKN3 (cyclin dependent kinase inhibitor 3)
- CTDNEP1 (CTD nuclear envelope phosphatase 1)
- CTDP1 (CTD phosphatase subunit 1)
- DNAJC6 (DnaJ heat shock protein family (Hsp40) member C6)
- DUSP10 (dual specificity phosphatase 10)
- DUSP16 (dual specificity phosphatase 16)
- DUSP21 (dual specificity phosphatase 21)
- DUSP26 (dual specificity phosphatase 26)
- DUSP6 (dual specificity phosphatase 6)
- DUSP8 (dual specificity phosphatase 8)
- DUSP9 (dual specificity phosphatase 9)
- GAK (cyclin G associated kinase)
- HTT (huntingtin)
- LOC606856 (phosphatidylinositol 3,4,5-trisphosphate 3-phosphatase TPTE2)
- PDXP (pyridoxal phosphatase)
- PPEF1 (protein phosphatase with EF-hand domain 1)
- PPEF2 (protein phosphatase with EF-hand domain 2)
- PPM1A (protein phosphatase, Mg2+/Mn2+ dependent 1A)
- PPM1B (protein phosphatase, Mg2+/Mn2+ dependent 1B)
- PPM1G (protein phosphatase, Mg2+/Mn2+ dependent 1G)
- PPM1N (protein phosphatase, Mg2+/Mn2+ dependent 1N (putative))
- PPP1CA (protein phosphatase 1 catalytic subunit alpha)
- PPP1CB (protein phosphatase 1 catalytic subunit beta)
- PPP1R3D (protein phosphatase 1 regulatory subunit 3D)
- PPP1R3E (protein phosphatase 1 regulatory subunit 3E)
- PTEN (phosphatase and tensin homolog)
- PTPMT1 (protein tyrosine phosphatase mitochondrial 1)
- PTPN1 (protein tyrosine phosphatase non-receptor type 1)
- PTPN12 (protein tyrosine phosphatase non-receptor type 12)
- PTPN22 (protein tyrosine phosphatase non-receptor type 22)
- PTPRF (protein tyrosine phosphatase receptor type F)
- PTPRK (protein tyrosine phosphatase receptor type K)
- PTPRS (protein tyrosine phosphatase receptor type S)
- RNGTT (RNA guanylyltransferase and 5'-phosphatase)
- SSU72 (SSU72 homolog, RNA polymerase II CTD phosphatase)
- TIMM50 (translocase of inner mitochondrial membrane 50)
- TNS1 (tensin 1)
- TNS2 (tensin 2)
- TNS3 (tensin 3)
- UBLCP1 (ubiquitin like domain containing CTD phosphatase 1)

Further genes annotated to more specific terms (103):
UBASH3B, DUSP18, PPM1D, PPM1H, PTPN14, RPRD1A, MTMR1, PTPN20, MTMR2, EYA3, PTPRQ, PTPN2, PTPRC, PTPRJ, PTPDC1, ILKAP, PDP2, EYA2, CTDSP2, PTPN23, EPM2A, PTPRV, CDC25B, PTPN9, TAB1,
PPP6C, PGP, CDC14A, PALD1, MTMR6, PTPRH, CTDSP1, PTPRN, PTPRE, PPP4C, DUSP29, PTPN5, PTPN11, PTPRA, CDC25C, PTPRR, A0A8I3PZN5, PHPT1, ACP4, PPP3CB, PHLPP1, PGAM5, PTPRZ1, STYXL2, PP2D1,
MTMR14, PPTC7, PTPN4, DUSP14, PTPN3, EYA1, RPAP2, PPM1L, PPM1M, DUSP22, LOC100683481, MTMR4, PTPRB, A0A8I3N0Q9, RPRD1B, EYA4, PPP3CC, A0A8I3NNM4, DUSP23, DUSP13B, PTPRU, PPP3CA, PPP5C, CDC14B, MTMR7,
PPP2CB, MTM1, LOC102151298, PPP1CC, DUSP11, PTPN6, PTPRD, DUSP12, DUSP15, PPM1E, PTPRM, LCK, DUSP19, PPM1F, LOC480264, ACP1, PTPRG, PTPRO, PTPN13, PTPRT, PPM1K, PTPN21, PPM1J, MTMR3, DUSP3,
A0A8I3PBV0, PTPN7, PDP1
